Organism: Homo sapiens
Source: Harmonizome dataset Pathway Commons Protein-Protein Interactions
Set type: interacting protein
Association: protein-protein associations from low-throughput or high-throughput protein-protein interaction data
Measurement: association by data aggregation

Genes (35):
ATF2, ATF3, ATF4, ATF5, ATF7, BATF, BATF2, BATF3, CDK2, CEBPA, CEBPB, CEBPD, CEBPE, CREB3, CREB3L1, CREB3L3, CREB3L4, CREB5, DBP, DDIT3, ELAVL1, FOS, FOSL1, FOSL2, GTF2F2,
HLF, JUN, MAFK, MLLT6, MYZAP, NFIL3, PCCA, PLAU, TEF, UBC

Gene list: CEBPG
CCAAT/enhancer binding protein (C/EBP), gamma. The C/EBP family of transcription factors regulates viral and cellular CCAAT/enhancer element-mediated transcription. C/EBP proteins contain the bZIP region, which is characterized by two motifs in the C-terminal half of the protein: a basic region involved in DNA binding and a leucine zipper motif involved in dimerization. The C/EBP family consist of several related proteins, C/EBP alpha, C/EBP beta, C/EBP gamma, and C/EBP delta, that form homodimers and that form heterodimers with each other. CCAAT/enhancer binding protein gamma may cooperate with Fos to bind PRE-I enhancer elements. Two transcript variants encoding the same protein have been found for this gene. [provided by RefSeq, Nov 2011] (NCBI Entrez Gene Database, 1054)
Link: http://www.ncbi.nlm.nih.gov/gene/1054
